Organism: Homo sapiens
Source: GTRD 20.06 (part 2 of 9)
Method: at least one ChIP-seq meta-cluster of the factor in the promoter, -1000 to +100 bp from the transcription start site

Bound genes, continued:
AP000894.4, AP000911.1, AP000936.1, AP000944.1, AP001005.3, AP001029.1, AP001046.1, AP001062.2, AP001062.3, AP001063.1, AP001094.1, AP001107.2, AP001107.3, AP001107.5, AP001107.6, AP001160.2, AP001160.3, AP001160.4, AP001172.2, AP001178.1, AP001189.5, AP001198.2, AP001208.1, AP001266.2, AP001267.1,
AP001267.2, AP001267.4, AP001269.4, AP001363.2, AP001412.1, AP001432.1, AP001434.1, AP001437.1, AP001442.1, AP001453.2, AP001476.1, AP001476.3, AP001496.1, AP001496.2, AP001619.1, AP001626.1, AP001652.1, AP001781.1, AP001893.3, AP001972.4, AP002008.1, AP002358.1, AP002433.1, AP002478.2, AP002761.2,
AP002761.4, AP002770.1, AP002807.1, AP002856.3, AP003031.1, AP003059.1, AP003064.2, AP003068.1, AP003071.3, AP003119.1, AP003119.3, AP003128.1, AP003306.1, AP003354.2, AP003385.3, AP003392.4, AP003396.3, AP003419.2, AP003419.3, AP003555.2, AP003559.1, AP003900.1, AP003969.1, AP004609.1, AP004609.3,
AP005057.1, AP005131.1, AP005131.2, AP005131.3, AP005137.2, AP005264.1, AP005273.1, AP005329.3, AP005432.2, AP005901.2, AP006287.2, AP006621.1, AP007216.1, AP1AR, AP1B1, AP1G1, AP1G2, AP1M1, AP1M2, AP1S2, AP2A1, AP2A2, AP2B1, AP2B1P1, AP2M1,
AP2S1, AP3B1, AP3D1, AP3M1, AP3M2, AP3S1, AP3S2, AP4B1, AP4E1, AP4M1, AP4S1, AP5B1, AP5M1, AP5S1, AP5Z1, APAF1, APBA1, APBA2, APBA3, APBB1, APBB1IP, APBB2, APBB3, APC, APC2,
APCDD1, APCDD1L, APCDD1L-DT, APCS, APEH, APELA, APEX1, APEX2, APH1A, APH1B, API5, APIP, APLF, APLN, APLP1, APLP2, APMAP, APOA1, APOA2, APOA5, APOB, APOBEC1, APOBEC3A, APOBEC3B, APOBEC3C,
APOBEC3D, APOBEC3F, APOBEC3G, APOBEC3H, APOBR, APOC1, APOC2, APOC3, APOC4, APOE, APOF, APOH, APOL1, APOL2, APOL3, APOL6, APOLD1, APOLTP, APOM, APOO, APOOL, APOOP2, APP, APP-DT, APPBP2,
APPL1, APPL2, APRT, APTR, APTX, AQP3, AQP4, AQP4-AS1, AQP5, AQP5-AS1, AQP6, AQP7, AQP9, AQR, AR, ARAF, ARAP1, ARAP2, ARAP2-AS1, ARAP3, ARB2A, ARC, ARCN1, AREG, AREL1,
ARF1, ARF3, ARF4, ARF5, ARF6, ARFGAP1, ARFGAP2, ARFGAP3, ARFGEF1, ARFGEF1-DT, ARFGEF2, ARFGEF3, ARFIP1, ARFIP2, ARFRP1, ARG1, ARG2, ARGLU1, ARHGAP1, ARHGAP11A, ARHGAP11B-DT, ARHGAP12, ARHGAP15, ARHGAP17, ARHGAP18,
ARHGAP19, ARHGAP19-SLIT1, ARHGAP20, ARHGAP21, ARHGAP22, ARHGAP23, ARHGAP24, ARHGAP25, ARHGAP26, ARHGAP27, ARHGAP27P1-BPTFP1-KPNA2P3, ARHGAP28, ARHGAP29, ARHGAP29-AS1, ARHGAP30, ARHGAP31, ARHGAP31-AS1, ARHGAP32, ARHGAP33, ARHGAP35, ARHGAP39, ARHGAP4, ARHGAP40, ARHGAP42, ARHGAP42-AS1,
ARHGAP44, ARHGAP45, ARHGAP5, ARHGAP8, ARHGAP9, ARHGDIA, ARHGDIB, ARHGDIG, ARHGEF1, ARHGEF10, ARHGEF10L, ARHGEF11, ARHGEF12, ARHGEF15, ARHGEF16, ARHGEF17, ARHGEF17-AS1, ARHGEF18, ARHGEF19, ARHGEF2, ARHGEF2-AS1, ARHGEF2-AS2, ARHGEF25, ARHGEF26, ARHGEF26-AS1,
ARHGEF28, ARHGEF3, ARHGEF33, ARHGEF37, ARHGEF39, ARHGEF4, ARHGEF4-AS1, ARHGEF40, ARHGEF6, ARHGEF7, ARHGEF7-AS2, ARHGEF9, ARID1A, ARID1B, ARID2, ARID3A, ARID3B, ARID4A, ARID4B, ARID5A, ARID5B, ARIH1, ARIH2, ARIH2OS, ARK2C,
ARK2N, ARL1, ARL10, ARL11, ARL13A, ARL14EP, ARL14EPL, ARL14EPP1, ARL15, ARL16, ARL2, ARL2-SNX15, ARL2BP, ARL2BPP10, ARL2BPP6, ARL3, ARL4A, ARL4C, ARL4D, ARL5A, ARL5AP3, ARL5B, ARL5C, ARL6, ARL6IP1,
ARL6IP4, ARL6IP5, ARL6IP6, ARL8B, ARL8BP1, ARMC1, ARMC10, ARMC12, ARMC2, ARMC3, ARMC5, ARMC6, ARMC7, ARMC8, ARMC9, ARMCX2, ARMCX4, ARMCX5, ARMCX5-GPRASP2, ARMH1, ARMH2, ARMH3, ARMH4, ARNT, ARNT2,
ARPC1A, ARPC1B, ARPC2, ARPC3, ARPC4, ARPC4-TTLL3, ARPC5, ARPC5L, ARPP19, ARPP21, ARPP21-AS1, ARRB1, ARRB2, ARRDC1, ARRDC1-AS1, ARRDC2, ARRDC3, ARRDC3-AS1, ARRDC4, ARSA, ARSB, ARSD, ARSF, ARSG, ARSI,
ARSJ, ARSK, ARSL, ART3, ART4, ART5, ARTN, ARV1, ARVCF, ASAH1, ASAH2B, ASAP1, ASAP2, ASAP3, ASB1, ASB10, ASB13, ASB14, ASB15-AS1, ASB16-AS1, ASB18, ASB2, ASB6, ASB7, ASB8,
ASB9, ASCC1, ASCC2, ASCC3, ASCL2, ASCL5, ASF1A, ASF1B, ASGR1, ASGR2, ASH1L, ASH2L, ASIC1, ASIC2, ASIC3, ASL, ASMER1, ASNS, ASNSD1, ASPA, ASPDH, ASPG, ASPH, ASPHD1, ASPHD2,
ASPSCR1, ASS1, ASTE1, ASTILCS, ASTL, ASTN1, ASTN2, ASXL1, ASXL2, ASXL3, ASZ1, ATAD1, ATAD2, ATAD2B, ATAD3A, ATAD3B, ATAD5, ATAT1, ATCAY, ATE1, ATF1, ATF2, ATF3, ATF4, ATF5,
ATF6, ATF6-DT, ATF7, ATF7-NPFF, ATF7IP, ATF7IP2, ATG10, ATG101, ATG12, ATG13, ATG14, ATG16L1, ATG16L2, ATG2A, ATG3, ATG4A, ATG4B, ATG4C, ATG4D, ATG5, ATG7, ATG9A, ATG9B, ATIC, ATL1,
ATL2, ATL3, ATM, ATMIN, ATMINP1, ATN1, ATOH1, ATOH8, ATOSA, ATOSB, ATOX1, ATP10A, ATP10B, ATP10D, ATP11A, ATP11A-AS1, ATP11B, ATP11C, ATP13A1, ATP13A2, ATP13A3, ATP13A4, ATP1A1, ATP1A1-AS1, ATP1A2,
ATP1A3, ATP1B1, ATP1B3, ATP23, ATP2A1, ATP2A1-AS1, ATP2A2, ATP2A3, ATP2B1, ATP2B1-AS1, ATP2B2, ATP2B2-IT1, ATP2B4, ATP2C1, ATP2C2, ATP4A, ATP4B, ATP5F1A, ATP5F1B, ATP5F1C, ATP5F1D, ATP5F1E, ATP5IF1, ATP5MC1, ATP5MC2,
ATP5MC3, ATP5ME, ATP5MF, ATP5MF-PTCD1, ATP5MFP1, ATP5MG, ATP5MGP3, ATP5MJ, ATP5MK, ATP5PB, ATP5PD, ATP5PDP1, ATP5PF, ATP5PO, ATP6AP1, ATP6AP1-DT, ATP6AP2, ATP6V0A1, ATP6V0A2, ATP6V0A4, ATP6V0B, ATP6V0C, ATP6V0CP3, ATP6V0D1, ATP6V0D1-DT,
ATP6V0E1, ATP6V0E1P4, ATP6V0E2, ATP6V0E2-AS1, ATP6V1A, ATP6V1B1, ATP6V1B1-AS1, ATP6V1B2, ATP6V1C1, ATP6V1C2, ATP6V1D, ATP6V1E1, ATP6V1E2, ATP6V1F, ATP6V1G1, ATP6V1G1P2, ATP6V1G1P4, ATP6V1G2, ATP6V1G2-DDX39B, ATP6V1H, ATP7A, ATP7B, ATP8A1, ATP8A2, ATP8B1,
ATP8B1-AS1, ATP8B2, ATP8B3, ATP8B4, ATP9B, ATPAF1, ATPAF2, ATPSCKMT, ATR, ATRAID, ATRN, ATRNL1, ATRX, ATXN1, ATXN10, ATXN1L, ATXN2, ATXN2-AS, ATXN2L, ATXN3, ATXN7, ATXN7L1, ATXN7L2, ATXN7L3, ATXN7L3-AS1,
ATXN7L3B, ATXN8OS, AUH, AUNIP, AUP1, AURKA, AURKAIP1, AURKB, AURKBP1, AURKC, AUTS2, AVIL, AVL9, AVP, AVPI1, AVPR1A, AVPR1B, AVPR1B-DT, AXDND1, AXIN1, AXIN2, AXL, AZGP1, AZGP1P1, AZGP1P2,
AZI2, AZIN1, AZIN2, AZU1, B2M, B3GALNT1, B3GALNT2, B3GALT4, B3GALT5, B3GALT5-AS1, B3GALT6, B3GALT9, B3GAT1, B3GAT3, B3GLCT, B3GNT2, B3GNT4, B3GNT5, B3GNT8, B4GALNT1, B4GALNT3, B4GALT1, B4GALT1-AS1, B4GALT2, B4GALT3,
B4GALT4, B4GALT5, B4GALT6, B4GALT7, B4GAT1, B4GAT1-DT, B9D1, B9D2, BAALC, BABAM1, BABAM2, BACC1, BACE1, BACE2, BACH2, BAD, BAG1, BAG2, BAG3, BAG4, BAG5, BAG6, BAHCC1, BAHD1, BAIAP2,
BAIAP2-DT, BAIAP2L1, BAIAP2L2, BAIAP3, BAK1, BAMBI, BANF1, BANK1, BANP, BAP1, BARHL1, BARX2, BASP1, BASP1-AS1, BATF, BATF2, BATF3, BAX, BAZ1A, BAZ1A-AS1, BAZ1B, BAZ2A, BAZ2B, BBC3, BBIP1,
BBLN, BBLNP1, BBOF1, BBOX1, BBOX1-AS1, BBS1, BBS10, BBS12, BBS2, BBS4, BBS5, BBS7, BBS7-DT, BBS9, BBX, BCAM, BCAN, BCAN-AS2, BCAP29, BCAP31, BCAR1, BCAR3, BCAS1, BCAS2, BCAS3,
BCAS4, BCAT1, BCAT2, BCCIP, BCDIN3D, BCDIN3D-AS1, BCKDHA, BCKDHB, BCKDK, BCL10, BCL11A, BCL11B, BCL2, BCL2A1, BCL2L1, BCL2L11, BCL2L12, BCL2L13, BCL2L14, BCL2L2, BCL2L2-PABPN1, BCL3, BCL6, BCL6B, BCL7B,
BCL7C, BCL9, BCL9L, BCLAF1, BCO1, BCO2, BCOR, BCORL1, BCR, BCS1L, BCYRN1, BDH1, BDH2, BDKRB1, BDNF, BDNF-AS, BDP1, BEAN1, BECN1, BECN2, BEGAIN, BEND2, BEND3, BEND3P2, BEND5,
BEND6, BEST1, BEST2, BEST3, BET1, BET1L, BEX4, BFAR, BFSP1, BFSP2, BGLAP, BHLHA15, BHLHE22-AS1, BHLHE23, BHLHE40, BHLHE40-AS1, BHLHE41, BHMT, BHMT2, BICC1, BICD1, BICD2, BICDL1, BICDL2, BICRA,
BICRA-AS2, BICRAL, BID, BIN1, BIN2, BIN3, BIRC2, BIRC3, BIRC5, BIRC6, BIRC6-AS2, BIRC7, BISPR, BIVM, BKGD, BLACE, BLCAP, BLK, BLM, BLMH, BLNK, BLOC1S1, BLOC1S2, BLOC1S3, BLOC1S4,
BLOC1S5, BLOC1S5-TXNDC5, BLOC1S6, BLTP1, BLTP2, BLTP3A, BLTP3B, BLTP3B-DT, BLVRA, BLVRB, BLVRBP1, BLZF1, BMAL1, BMAL2, BMERB1, BMF, BMI1, BMP1, BMP10, BMP2K, BMP2K-DT, BMP4, BMP6, BMP7, BMP8B,
BMPER, BMPR1A, BMPR1AP1, BMPR1B, BMPR2, BMS1, BMS1P1, BMS1P4, BMS1P4-AGAP5, BNC1, BNC2, BNIP1, BNIP2, BNIP3, BNIP3L, BNIP3P1, BNIP3P25, BNIP3P37, BNIP3P42, BNIP3P8, BOC, BOD1, BOD1L1, BOK, BOLA1,
BOLA2P3, BOLA3, BOLA3-DT, BOP1, BORA, BORCS5, BORCS7, BORCS8, BPGM, BPHL, BPI, BPIFA1, BPIFB1, BPIFB2, BPIFB4, BPIFB5P, BPIFB6, BPNT1, BPNT2, BPTF, BRAF, BRAP, BRAT1, BRCA1, BRCA2,
BRCC3, BRD1, BRD10, BRD2, BRD3, BRD3OS, BRD4, BRD7, BRD7P5, BRD8, BRD9, BRD9P1, BRF1, BRF2, BRI3, BRI3BP, BRICD5, BRINP2, BRINP3, BRINP3-DT, BRIP1, BRIX1, BRK1, BRME1, BRMS1,
BRMS1L, BROX, BRPF1, BRPF3, BRSK1, BRSK2, BRWD1, BRWD3, BSCL2, BSDC1, BSG, BSN, BSN-DT, BST1, BST2, BTAF1, BTBD1, BTBD10, BTBD17, BTBD19, BTBD2, BTBD3, BTBD6, BTBD7, BTBD8,
BTBD9, BTC, BTD, BTF3, BTF3L4, BTG1, BTG2, BTG2-DT, BTG3, BTK, BTN2A2, BTN2A3P, BTN3A1, BTN3A2, BTNL12P, BTNL8, BTNL9, BTRC, BUB1, BUB1B, BUB3, BUD13, BUD13-DT, BUD23, BUD31,
BX072579.2, BX255925.1, BX284668.6, BX322234.2, BX322559.1, BX323046.1, BX470209.2, BX539320.1, BX640514.1, BX927359.1, BYSL, BZW1, BZW1-AS1, BZW2, C10orf143, C10orf53, C10orf55, C10orf67, C10orf67-AS1, C10orf88, C10orf88B, C10orf90, C10orf95, C10orf95-AS1, C11orf21,
C11orf24, C11orf52, C11orf58, C11orf65, C11orf68, C11orf71, C11orf86, C11orf91, C11orf96, C11orf98, C12orf42, C12orf43, C12orf56, C12orf57, C12orf60, C12orf74, C12orf75, C12orf76, C13orf46, C14orf119, C14orf132, C14orf180, C14orf39, C14orf93, C15orf40,
C15orf61, C15orf62, C16orf46, C16orf46-AS1, C16orf54, C16orf86, C16orf89, C16orf95, C16orf95-DT, C17orf100, C17orf107, C17orf113, C17orf114, C17orf67, C17orf75, C18orf32, C18orf54, C18orf63, C19orf12, C19orf25, C19orf33, C19orf38, C19orf44, C19orf47, C19orf48P,
C19orf53, C19orf73, C1D, C1DP5, C1GALT1, C1GALT1C1, C1GALT1P3, C1orf105, C1orf122, C1orf146, C1orf159, C1orf162, C1orf167, C1orf167-AS1, C1orf174, C1orf198, C1orf21, C1orf21-DT, C1orf210, C1orf216, C1orf220, C1orf226, C1orf232, C1orf35, C1orf50,
C1orf50-AS1, C1orf52, C1orf53, C1orf54, C1orf56, C1orf74, C1orf94, C1QA, C1QBP, C1QL1P1, C1QL3, C1QL4, C1QTNF1, C1QTNF1-AS1, C1QTNF2, C1QTNF5, C1QTNF6, C1QTNF7-AS1, C1R, C1RL, C1RL-AS1, C1S, C2, C20orf141, C20orf144,
C20orf173, C20orf203, C20orf204, C20orf96, C21orf58, C21orf91, C22orf23, C22orf39, C22orf42, C22orf46P, C2CD2, C2CD2L, C2CD3, C2CD5, C2orf15, C2orf42, C2orf48, C2orf68, C2orf69, C2orf69P1, C2orf72, C2orf76, C2orf92, C3, C3AR1,
C3orf36, C3orf38, C3orf49, C3orf62, C3orf70, C3orf80, C3orf85, C3orf86P, C3P1, C4BPA, C4BPB, C4orf33, C4orf36, C4orf46, C4orf50, C4orf51, C5, C5AR1, C5AR2, C5orf15, C5orf22, C5orf24, C5orf34, C5orf47, C5orf58,
C5orf63, C6, C6orf120, C6orf132, C6orf136, C6orf141, C6orf163, C6orf47, C6orf52, C6orf58, C6orf62, C6orf89, C7orf25, C7orf57, C8A, C8B, C8G, C8orf33, C8orf34, C8orf44, C8orf48, C8orf58, C8orf76, C8orf82, C8orf88,
C8orf90, C9, C9orf152, C9orf163, C9orf40, C9orf43, C9orf47, C9orf72, C9orf78, C9orf85, CA1, CA10, CA11, CA12, CA13, CA14, CA2, CA4, CA5A, CA5B, CA5BP1, CA7, CA8, CA9, CAAP1,
CAB39, CAB39L, CABCOCO1, CABIN1, CABLES1, CABLES2, CABP1, CABP1-DT, CABP2, CABP4, CABP7-DT, CABYR, CACFD1, CACHD1, CACNA1A, CACNA1B, CACNA1D, CACNA1E, CACNA1G, CACNA1G-AS1, CACNA1H, CACNA1I, CACNA2D1, CACNA2D3, CACNA2D4,
CACNB1, CACNB2, CACNB3, CACNB4, CACNG8, CACTIN, CACUL1, CACYBP, CACYBPP3, CAD, CADM1, CADM4, CADPS2, CAGE1, CALB1, CALB2, CALCB, CALCOCO1, CALCOCO2, CALCR, CALCRL, CALD1, CALHM2, CALHM6, CALM1,
CALM2, CALM3, CALML3, CALML4, CALN1, CALR, CALR3, CALU, CALY, CAMK1, CAMK1D, CAMK1G, CAMK2A, CAMK2B, CAMK2D, CAMK2G, CAMK2N1, CAMK2N2, CAMK4, CAMKK1, CAMKK2, CAMKMT, CAMKV, CAMLG, CAMP,
CAMSAP1, CAMSAP2, CAMSAP3, CAMTA1, CAMTA2, CAND1, CANT1, CANX, CAP1, CAP1P2, CAP2, CAPG, CAPN1, CAPN1-AS1, CAPN10, CAPN10-DT, CAPN12, CAPN14, CAPN15, CAPN2, CAPN3, CAPN5, CAPN7, CAPN8, CAPN9-AS1,
CAPNS1, CAPRIN1, CAPRIN2, CAPS2, CAPZA1, CAPZA2, CAPZB, CARD10, CARD11, CARD14, CARD16, CARD19, CARD6, CARD8, CARD8-AS1, CARD9, CARF, CARHSP1, CARHSP1-DT, CARM1, CARMIL1, CARMIL2, CARMIL3, CARNMT1, CARS1,
CARS1-AS1, CARS2, CASC11, CASC2, CASC3, CASD1, CASK, CASKIN1, CASKIN2, CASP1, CASP10, CASP2, CASP3, CASP4, CASP5, CASP6, CASP7, CASP8, CASP8AP2, CASP9, CASR, CASS4, CAST, CASTOR1, CASTOR3P,
CASZ1, CAT, CATIP, CATIP-AS1, CATSPER2P1, CATSPER2P2, CATSPER4, CATSPERB, CATSPERD, CATSPERE, CATSPERG, CATSPERQ, CATSPERT, CATSPERZ, CAV1, CAV2, CAV2-DT, CAVIN1, CAVIN2, CAVIN3, CBFA2T2, CBFA2T3, CBFB, CBL, CBLB,
CBLC, CBLL1, CBLN2, CBLN3, CBR1, CBR3-AS1, CBR4, CBX1, CBX2, CBX3, CBX3P10, CBX3P2, CBX4, CBX5, CBX7, CBX8, CBY1, CC2D1A, CC2D1B, CC2D2B, CCAR1, CCAR2, CCBE1, CCDC102A, CCDC102B,
CCDC106, CCDC107, CCDC110, CCDC112, CCDC116, CCDC117, CCDC12, CCDC120, CCDC121, CCDC122, CCDC124, CCDC125, CCDC126, CCDC127, CCDC13, CCDC13-AS1, CCDC13-AS2, CCDC134, CCDC136, CCDC137, CCDC137P1, CCDC138, CCDC14, CCDC140, CCDC142,
CCDC144A, CCDC144NL, CCDC146, CCDC146-AS1, CCDC149, CCDC15, CCDC150, CCDC154, CCDC157, CCDC158, CCDC159, CCDC162P, CCDC163, CCDC169, CCDC169-SOHLH2, CCDC17, CCDC170, CCDC171, CCDC174, CCDC175, CCDC178, CCDC18, CCDC180, CCDC181, CCDC183,
CCDC183-AS1, CCDC184, CCDC186, CCDC187, CCDC190, CCDC191, CCDC192, CCDC194, CCDC196, CCDC198, CCDC22, CCDC24, CCDC25, CCDC28A, CCDC28A-AS1, CCDC28B, CCDC3, CCDC30, CCDC32, CCDC33, CCDC33-AS1, CCDC34, CCDC38, CCDC39-AS1, CCDC40,
CCDC42, CCDC43, CCDC47, CCDC51, CCDC57, CCDC59, CCDC6, CCDC60, CCDC61, CCDC62, CCDC63, CCDC66, CCDC68, CCDC69, CCDC7, CCDC71, CCDC71L, CCDC74BP1, CCDC77, CCDC78, CCDC8, CCDC80, CCDC82, CCDC83, CCDC85A,
CCDC85B, CCDC85C, CCDC86, CCDC86P2, CCDC87, CCDC88A, CCDC88B, CCDC88C, CCDC88C-DT, CCDC9, CCDC90B, CCDC91, CCDC92, CCDC92B, CCDC93, CCDC97, CCDC9B, CCER1, CCER2, CCHCR1, CCK, CCKBR, CCL15, CCL16, CCL17,
CCL19, CCL2, CCL20, CCL22, CCL23, CCL24, CCL25, CCL27, CCL28, CCL3, CCL3-AS1, CCL3L3, CCL4, CCL5, CCL8, CCM2, CCM2L, CCN1, CCN2, CCN4, CCN5, CCN6, CCNA1, CCNA2, CCNB1,
CCNB1IP1, CCNB2, CCNB3, CCNC, CCND1, CCND2, CCND3, CCND3P1, CCND3P2, CCNDBP1, CCNE1, CCNE2, CCNF, CCNG1, CCNG2, CCNH, CCNI, CCNI2, CCNJ, CCNJL, CCNK, CCNL1, CCNL2, CCNO, CCNO-DT,
CCNP, CCNQ, CCNT1, CCNT2, CCNY, CCNYL1, CCNYL2, CCNYL7, CCP110, CCPG1, CCR1, CCR10, CCR3, CCR4, CCR5, CCR5AS, CCR7, CCRL2, CCS, CCSAP, CCSER1, CCSER2, CCT2, CCT3, CCT4,
CCT5, CCT6A, CCT6B, CCT6P1, CCT6P3, CCT7, CCT8, CCZ1B, CCZ1P1, CD101, CD101-AS1, CD109, CD14, CD151, CD163, CD163L1, CD164, CD164L2, CD180, CD19, CD1C, CD1D, CD200, CD209, CD22,
CD226, CD24, CD244, CD247, CD248, CD27-AS1, CD274, CD276, CD2BP2, CD300A, CD300C, CD300E, CD300LD, CD300LF, CD300LG, CD302, CD320, CD33, CD34, CD36, CD37, CD38, CD4, CD40, CD44,
CD44-DT, CD46, CD46P1, CD47, CD48, CD53, CD55, CD58, CD59, CD6, CD63, CD63-AS1, CD68, CD69, CD7, CD70, CD72, CD74, CD79A, CD79B, CD80, CD81, CD81-AS1, CD82, CD82-AS1,
CD83, CD84, CD86, CD8A, CD8B2, CD93, CD99, CD99L2, CD99P1, CDA, CDADC1, CDAN1, CDC123, CDC14A, CDC14B, CDC16, CDC20, CDC20-DT, CDC20P1, CDC23, CDC25A, CDC25B, CDC25C, CDC26, CDC27,
CDC34, CDC37, CDC37L1, CDC37L1-DT, CDC40, CDC42, CDC42BPA, CDC42BPB, CDC42BPG, CDC42EP1, CDC42EP2, CDC42EP3, CDC42EP4, CDC42P1, CDC42SE1, CDC42SE2, CDC45, CDC50A, CDC50B, CDC5L, CDC6, CDC7, CDC73, CDCA2, CDCA3,
CDCA4, CDCA5, CDCA7, CDCA7L, CDCA8, CDCP2, CDH1, CDH13, CDH13-AS2, CDH18, CDH2, CDH20, CDH23, CDH24, CDH26, CDH3, CDH5, CDH6, CDH7, CDH8, CDH9, CDHR2, CDHR3, CDHR4, CDHR5,
CDIN1, CDIP1, CDIPT, CDIPTOSP, CDK1, CDK10, CDK11A, CDK11B, CDK12, CDK13, CDK14, CDK15, CDK16, CDK17, CDK18, CDK19, CDK2, CDK20, CDK2AP1, CDK2AP2, CDK3, CDK4, CDK5, CDK5P1, CDK5R1,
CDK5RAP1, CDK5RAP2, CDK5RAP3, CDK6, CDK6-AS1, CDK7, CDK8, CDK9, CDKAL1, CDKL1, CDKL2, CDKL3, CDKL4, CDKL5, CDKN1A, CDKN1B, CDKN2A, CDKN2AIP, CDKN2B, CDKN2B-AS1, CDKN2C, CDKN2D, CDKN3, CDNF, CDO1,
CDON, CDONP1, CDPF1, CDR2, CDR2-DT, CDRT15P3, CDS1, CDS2, CDSN, CDT1, CDV3, CDX1, CDYL, CDYL-AS1, CDYL2, CEACAM1, CEACAM16-AS1, CEACAM19, CEACAM21, CEACAM22P, CEACAM3, CEACAM4, CEACAM7, CEACAMP1, CEBPA,
CEBPA-DT, CEBPB, CEBPB-AS1, CEBPD, CEBPE, CEBPG, CEBPZ, CEBPZOS, CECR2, CELA2B, CELA3A, CELF1, CELF2, CELF2-AS2, CELF4, CELF5, CELF6, CELSR1, CELSR2, CELSR3, CEMIP, CEMIP2, CEMP1, CENATAC, CENPA,
CENPB, CENPBD1P, CENPC, CENPCP1, CENPE, CENPF, CENPH, CENPI, CENPK, CENPL, CENPM, CENPN, CENPO, CENPP, CENPQ, CENPS, CENPS-CORT, CENPT, CENPU, CENPV, CENPW, CENPX, CEP104, CEP112, CEP120,
CEP126, CEP128, CEP131, CEP135, CEP152, CEP162, CEP164, CEP164P1, CEP170, CEP170B, CEP19, CEP192, CEP192P1, CEP20, CEP250, CEP290, CEP295, CEP350, CEP41, CEP43, CEP44, CEP55, CEP57, CEP57L1, CEP63,
CEP68, CEP70, CEP72, CEP76, CEP78, CEP83, CEP83-DT, CEP85, CEP85L, CEP89, CEP95, CEP97, CEPT1, CERCAM, CERK, CERKL, CERS2, CERS4, CERS5, CERS6, CERS6-AS1, CERT1, CES1, CES2, CES3,
CES4A, CES5A, CETN1, CETN2, CETN3, CETN3-AS1, CFAP100, CFAP100-DT, CFAP119, CFAP126, CFAP144, CFAP157, CFAP161, CFAP184, CFAP184-OT1, CFAP20, CFAP206, CFAP20DC, CFAP20DC-AS1, CFAP210, CFAP221, CFAP251, CFAP263, CFAP276, CFAP298,
CFAP298-TCP10L, CFAP299, CFAP300, CFAP36, CFAP410, CFAP418, CFAP43, CFAP44, CFAP45, CFAP46, CFAP52, CFAP53, CFAP54, CFAP57, CFAP58, CFAP58-DT, CFAP61, CFAP65, CFAP65-AS1, CFAP68, CFAP69, CFAP69P1, CFAP73, CFAP74, CFAP77,
CFAP90, CFAP91, CFAP92, CFAP96, CFAP97, CFAP97D1, CFAP97D2, CFAP99, CFB, CFD, CFDP1, CFH, CFHR1, CFHR3, CFHR4, CFHR5, CFI, CFL1, CFL1P1, CFL2, CFLAR, CFLAR-AS1, CFP, CFTR, CGAS,
CGB7, CGGBP1, CGN, CGNL1, CGREF1, CGRRF1, CH25H, CHAC1, CHAC2, CHAD, CHADL, CHAF1A, CHAF1B, CHAMP1, CHAT, CHCHD1, CHCHD10, CHCHD2, CHCHD2P1, CHCHD2P5, CHCHD3, CHCHD4, CHCHD5, CHCHD6, CHCHD7,
CHCT1, CHD1, CHD1L, CHD2, CHD3, CHD4, CHD5, CHD6, CHD7, CHD8, CHD9, CHD9NB, CHDH, CHEK1, CHEK2, CHEK2P2, CHERP, CHFR, CHGB, CHI3L1, CHI3L2, CHIC1, CHIC2, CHID1, CHILL1,
CHIT1, CHKA, CHKB, CHKB-CPT1B, CHKB-DT, CHL1, CHL1-AS1, CHLSN, CHML, CHMP1A, CHMP1B, CHMP2A, CHMP2B, CHMP3, CHMP4A, CHMP4B, CHMP4C, CHMP5, CHMP6, CHMP7, CHN1, CHN2, CHODL, CHORDC1, CHP1,
CHP2, CHPF, CHPF2, CHPT1, CHRAC1, CHRD, CHRDL2, CHRM1, CHRM1-AS1, CHRM3, CHRM3-AS2, CHRM5, CHRNA2, CHRNA3, CHRNA4, CHRNA5, CHRNA7, CHRNB1, CHRNB2, CHRNE, CHRNG, CHROMR, CHST1, CHST10, CHST11,
CHST12, CHST13, CHST15, CHST2, CHST3, CHST5, CHST6, CHST9, CHSY1, CHSY3, CHTF18, CHTF8, CHTOP, CHUK, CHURC1, CHURC1-FNTB, CIAO1, CIAO2A, CIAO2B, CIAO3, CIAPIN1, CIB1, CIB2, CIB3, CIB4,
CIBAR1, CIBAR1-DT, CIBAR2, CIC, CICP28, CIDEA, CIDEB, CIDEC, CIDECP1, CIITA, CILK1, CILP, CILP2, CIMAP1B, CIMAP1C, CIMAP1D, CIMAP3, CIMIP1, CIMIP2C, CIMIP4, CIMIP5, CIMIP6, CINP, CIP2A, CIPC,
CIRBP, CIRBP-AS1, CIROP, CIROZ, CIRSR, CISD1, CISD2, CISD3, CISH, CIT, CITED1, CITED2, CITED4, CIZ1, CKAP2, CKAP2-DT, CKAP2L, CKAP4, CKAP5, CKB, CKLF, CKLF-CMTM1, CKM, CKMT2, CKMT2-AS1,
CKS1B, CKS2, CLASP1, CLASP2, CLASRP, CLCC1, CLCF1, CLCN1, CLCN2, CLCN3, CLCN4, CLCN5, CLCN6, CLCN7, CLCNKA, CLDN1, CLDN10-AS1, CLDN11, CLDN12, CLDN14, CLDN14-AS1, CLDN15, CLDN16, CLDN18, CLDN19,
CLDN2, CLDN23, CLDN3, CLDN4, CLDN5, CLDN6, CLDN7, CLDN9, CLDND1, CLDND1-AS1, CLDND2, CLEC10A, CLEC12A, CLEC12B, CLEC14A, CLEC16A, CLEC17A, CLEC1A, CLEC20A, CLEC2D, CLEC4E, CLEC4G, CLEC4OP, CLEC5A, CLEC7A,
CLEC9A, CLGN, CLHC1, CLIC1, CLIC4, CLIC5, CLIC6, CLINT1, CLIP1, CLIP2, CLIP3, CLIP4, CLK1, CLK2, CLK3, CLK4, CLMAT3, CLMB, CLMN, CLMP, CLN3, CLN5, CLN6, CLN8, CLN8-AS1,
CLNK, CLNS1A, CLOCK, CLP1, CLPB, CLPP, CLPSL1, CLPSL2, CLPTM1, CLPTM1L, CLPX, CLRN1, CLRN3, CLSPN, CLSTN1, CLSTN2, CLSTN3, CLTA, CLTB, CLTC, CLTCL1, CLU, CLUH, CLUHP3, CLUL1,
CLVS2, CLXN, CLYBL, CLYBL-AS2, CMAHP, CMBL, CMC1, CMC2, CMC4, CMIP, CMKLR1, CMPK1, CMPK2, CMTM1, CMTM2, CMTM3, CMTM4, CMTM6, CMTM7, CMTM8, CMTR1, CMTR2, CMYA5, CNBD2, CNBP,
CNDP1, CNDP2, CNEP1R1, CNGA1, CNGA3, CNGA4, CNGB1, CNIH1, CNIH2, CNIH3, CNIH3-AS2, CNIH4, CNKSR1, CNKSR2, CNKSR3, CNMD, CNN2, CNN3, CNNM2, CNNM3, CNNM4, CNOT1, CNOT10, CNOT11, CNOT12,
CNOT2, CNOT3, CNOT4, CNOT6, CNOT6L, CNOT7, CNOT8, CNOT9, CNP, CNPPD1, CNPY1, CNPY2, CNPY3, CNPY4, CNR1, CNR2, CNRIP1, CNST, CNTD1, CNTFR, CNTLN, CNTN2, CNTNAP1, CNTNAP2, CNTRL,
CNTROB, COA1, COA3, COA4, COA5, COA6, COA6-AS1, COA7, COA8, COASY, COBL, COBLL1, COCH, COG1, COG2, COG3, COG4, COG5, COG7, COG8, COIL, COL11A2, COL12A1, COL13A1, COL16A1,
COL18A1, COL18A1-AS1, COL18A1-AS2, COL19A1, COL1A1, COL1A2, COL20A1, COL21A1, COL22A1, COL23A1, COL24A1, COL25A1, COL25A1-DT, COL26A1, COL27A1, COL28A1, COL2A1, COL4A2, COL4A2-AS2, COL4A3, COL4A4, COL5A1, COL5A3, COL6A1, COL6A2,
COL6A4P1, COL7A1, COL8A1, COL8A2, COL9A2, COL9A3, COLCA1, COLEC10, COLEC11, COLGALT1, COLQ, COMMD1, COMMD10, COMMD2, COMMD3, COMMD3-BMI1, COMMD4, COMMD5, COMMD6, COMMD7, COMMD8, COMMD9, COMT, COMTD1, COP1,
COPA, COPB1, COPB2, COPB2-DT, COPE, COPG1, COPG2, COPS2, COPS3, COPS4, COPS5, COPS6, COPS7A, COPS7B, COPS8, COPS8-DT, COPS9, COPZ1, COPZ2, COQ10A, COQ10B, COQ2, COQ3, COQ4, COQ5,
COQ6, COQ7, COQ7-DT, COQ8A, COQ8B, COQ9, CORIN, CORO1A, CORO1B, CORO1C, CORO2A, CORO2B, CORO6, CORO7, CORO7-PAM16, COSMOC, COTL1, COX10, COX10-DT, COX11, COX14, COX15, COX16, COX17, COX18,
COX19, COX20, COX4I1, COX4I2, COX5A, COX5B, COX5BP2, COX6A1, COX6B1, COX6B1P6, COX6B2, COX6C, COX6CP18, COX7A1, COX7A2, COX7A2L, COX7B, COX7C, COX7CP3, COX8A, COX8CP1, COXFA4, COXFA4L2, COXFA4L3, CP,
CPA1, CPA3, CPA4, CPA6, CPAMD8, CPAP, CPB2, CPB2-AS1, CPD, CPE, CPEB2, CPEB2-DT, CPEB3, CPEB4, CPED1, CPLANE1, CPLANE2, CPLX1, CPLX2, CPM, CPN1, CPN2, CPNE1, CPNE2, CPNE4,
CPNE5, CPNE6, CPNE7, CPNE8, CPOX, CPPED1, CPQ, CPS1, CPSF1, CPSF2, CPSF3, CPSF4, CPSF6, CPSF7, CPT1A, CPT1B, CPT1C, CPT2, CPTP, CPVL, CPXCR1, CPXM1, CPZ, CR1, CR1L,
CR2, CR382287.2, CR559946.1, CR936218.1, CRABP2, CRACD, CRACDL, CRACR2A, CRACR2B, CRADD, CRAMP1, CRAT, CRB1, CRB2, CRB3, CRBN, CRCP, CREB1, CREB3, CREB3L1, CREB3L2, CREB3L2-AS1, CREB3L3, CREB3L4, CREB5,
CREBBP, CREBL2, CREBRF, CREBZF, CREG1, CRELD1, CRELD2, CREM, CRHR1, CRIM1, CRIM1-DT, CRIP1, CRIP2, CRIP3, CRIPT, CRIPTO, CRISP1, CRISP2, CRISPLD1, CRISPLD2, CRK, CRKL, CRLF1, CRLF2, CRLF3,
CRLS1, CRMP1, CRNKL1, CROCC, CROCC2, CROCCP2, CROCCP3, CROT, CRP, CRPP1, CRPPA, CRPPA-AS1, CRTAC1, CRTAM, CRTAP, CRTC1, CRTC2, CRTC3, CRTC3-AS1, CRX, CRY1, CRY2, CRYAA, CRYAB, CRYBA2,
CRYBB1, CRYBB2, CRYBB2P1, CRYBG1, CRYBG2, CRYGC, CRYGEP, CRYGN, CRYL1, CRYM, CRYZ, CRYZL1, CRYZL2P, CRYZL2P-SEC16B, CS, CSAD, CSDC2, CSDE1, CSE1L, CSE1L-DT, CSF1, CSF1R, CSF2, CSF2RA, CSF2RB,
CSF3, CSF3R, CSGALNACT1, CSGALNACT2, CSGALNACT2-DT, CSHL1, CSK, CSKMT, CSMD1, CSMD3, CSNK1A1, CSNK1D, CSNK1E, CSNK1G1, CSNK1G2, CSNK1G3, CSNK2A1, CSNK2A2, CSNK2B, CSP2, CSPG4, CSPG4P13, CSPP1, CSRNP1, CSRNP2,
CSRNP3, CSRP1, CSRP1-AS1, CSRP2, CST3, CST5, CST6, CST7, CST9, CSTB, CSTBP1, CSTF1, CSTF2, CSTF2T, CSTF3, CSTF3-DT, CSTPP1, CT45A1, CT62, CT66, CT69, CT70, CT75, CTAGE1, CTAGE12P,
CTAGE13P, CTAGE14P, CTAGE3P, CTAGE7P, CTB-30L5.1, CTBP1, CTBP1-AS, CTBP1-DT, CTBP2, CTBS, CTC1, CTCF, CTCFL, CTDNEP1, CTDP1, CTDP1-DT, CTDSP1, CTDSP2, CTDSPL, CTDSPL2, CTF1, CTH, CTHRC1, CTIF, CTNNA1,
CTNNA1-AS1, CTNNA2, CTNNB1, CTNNBIP1, CTNNBIP1-AS1, CTNNBL1, CTNND1, CTNND2, CTNS, CTPS1, CTPS2, CTR9, CTRB2, CTSA, CTSB, CTSC, CTSD, CTSE, CTSF, CTSG, CTSH, CTSK, CTSL, CTSO, CTSS,
CTSV, CTSZ, CTTN, CTTNBP2, CTTNBP2NL, CTU1, CTU2, CTXN1, CTXN2, CTXND1, CU104787.1, CUBN, CUEDC1, CUEDC2, CUL1, CUL2, CUL3, CUL4A, CUL4B, CUL5, CUL7, CUL9, CUTA, CUTALP, CUTC,
CUX1, CUX2, CUZD1, CWC15, CWC22, CWC25, CWC27, CWF19L1, CWF19L2, CWH43, CX3CL1, CX3CR1, CXADR, CXCL1, CXCL12, CXCL13, CXCL16, CXCL17, CXCL2, CXCL3, CXCL6, CXCL8, CXCR2, CXCR3, CXCR4,
CXCR5, CXorf38, CXorf58, CXXC1, CXXC4, CXXC4-AS1, CXXC5, CXXC5-AS1, CYB561, CYB561A3, CYB561D1, CYB561D2, CYB5A, CYB5B, CYB5D1, CYB5D2, CYB5R1, CYB5R2, CYB5R3, CYB5R4, CYB5R5, CYBA, CYBB, CYBC1, CYBRD1,
CYC1, CYCS, CYCSP42, CYFIP1, CYFIP2, CYGB, CYLD, CYP11A1, CYP11B1, CYP11B2, CYP17A1, CYP17A1-AS1, CYP19A1, CYP1A1, CYP1A2, CYP1B1, CYP1B1-AS1, CYP20A1, CYP21A2, CYP26A1, CYP26B1, CYP26C1, CYP27A1, CYP27C1, CYP2A6,
CYP2A7, CYP2AB1P, CYP2B6, CYP2B7P, CYP2C18, CYP2C19, CYP2C8, CYP2C9, CYP2D6, CYP2D8P, CYP2E1, CYP2F1, CYP2R1, CYP2S1, CYP2T1P, CYP2U1, CYP2W1, CYP39A1, CYP3A4, CYP3A43, CYP3A5, CYP3A7, CYP46A1, CYP4A11, CYP4A22,
CYP4F11, CYP4F12, CYP4F2, CYP4F22, CYP4F3, CYP4V2, CYP51A1, CYP51A1-AS1, CYP7A1, CYP7B1, CYP8B1, CYREN, CYRIB, CYSLTR1, CYSLTR2, CYSRT1, CYSTM1, CYTH1, CYTH2, CYTH3, CYTH4, CYTIP, CYTL1, CYTOR, CYYR1,
CZIB, CZIB-DT, D2HGDH, DAAM1, DAB1, DAB2, DAB2IP, DACT1, DACT2, DACT3, DACT3-AS1, DAD1, DAG1, DAGLA, DAGLB, DALRD3, DANCR, DAND5, DAO, DAP, DAP-DT, DAP3, DAPK1, DAPK2, DAPK3,
DAPL1, DAPP1, DARS1, DARS1-AS1, DARS2, DAW1, DAXX, DAZAP1, DAZAP2, DBF4, DBF4B, DBH, DBI, DBIL5P, DBN1, DBNDD1, DBNDD2, DBNL, DBP, DBR1, DBT, DCAF1, DCAF10, DCAF11, DCAF12,
DCAF13, DCAF15, DCAF16, DCAF17, DCAF4, DCAF5, DCAF6, DCAF7, DCAF8, DCAKD, DCBLD1, DCBLD2, DCDC1, DCDC2, DCDC2C, DCHS2, DCK, DCLK3, DCLRE1A, DCLRE1B, DCLRE1C, DCP1A, DCP1B, DCP2, DCPH1,
DCPS, DCSTAMP, DCTD, DCTN1, DCTN1-AS1, DCTN2, DCTN3, DCTN4, DCTN5, DCTN6, DCTN6-DT, DCTPP1, DCUN1D1, DCUN1D2, DCUN1D3, DCUN1D4, DCUN1D5, DCXR, DCXR-DT, DDA1, DDAH1, DDAH2, DDB1, DDB2, DDC,
DDC-AS1, DDHD1, DDHD1-DT, DDHD2, DDI2, DDIAS, DDIT3, DDIT4, DDIT4-AS1, DDO, DDOST, DDR1, DDR2, DDRGK1, DDX1, DDX10, DDX10P2, DDX11, DDX11-AS1, DDX11L10, DDX11L5, DDX17, DDX18, DDX19A, DDX19A-DT,
DDX19B, DDX21, DDX23, DDX24, DDX25, DDX27, DDX31, DDX39A, DDX39B, DDX39B-AS1, DDX3P2, DDX3X, DDX4, DDX41, DDX42, DDX46, DDX47, DDX49, DDX5, DDX50, DDX51, DDX52, DDX54, DDX55, DDX56,
DDX59, DDX59-AS1, DDX6, DDX60, DDX60L, DEAF1, DECR1, DECR2, DEDD, DEDD2, DEF6, DEF8, DEFB1, DEFB109F, DEFB132, DEFB135, DEGS1, DEGS2, DEK, DELE1, DELEC1, DEMA1, DENND10, DENND11, DENND1A,
DENND1B, DENND1C, DENND2A, DENND2B, DENND2C, DENND2D, DENND3, DENND3-AS1, DENND4A, DENND4B, DENND4C, DENND5A, DENND5B, DENND5B-AS1, DENND6A, DENND6A-DT, DENND6B, DENR, DEPDC1, DEPDC1B, DEPDC4, DEPDC5, DEPDC7, DEPP1, DEPTOR,
DERA, DERL1, DERL2, DERL3, DES, DESI1, DESI2, DET1, DEXI, DFFA, DFFB, DGAT1, DGAT2, DGAT2-DT, DGCR2, DGCR5-1, DGCR6L, DGCR8, DGKA, DGKD, DGKE, DGKG, DGKH, DGKI, DGKQ,
DGKZ, DGLUCY, DGUOK, DGUOK-AS1, DHCR24, DHCR7, DHCR7-DT, DHDDS, DHDH, DHFR, DHFR2, DHH-AS1, DHODH, DHPS, DHRS1, DHRS11, DHRS12, DHRS13, DHRS2, DHRS3, DHRS4, DHRS4-AS1, DHRS4L1, DHRS4L2, DHRS7,
DHRS7B, DHRS9, DHTKD1, DHX15, DHX16, DHX29, DHX30, DHX32, DHX33, DHX34, DHX35, DHX36, DHX37, DHX38, DHX40, DHX57, DHX58, DHX8, DHX9, DIABLO, DIAPH1, DIAPH1-AS1, DIAPH3, DICER1, DICER1-AS1,
DIDO1, DIMT1, DIMT1P1, DIO1, DIO2, DIO3OS, DIP2A, DIP2B, DIP2C, DIP2C-AS1, DIP2C-AS2, DIPK1A, DIPK1B, DIPK2A, DIRAS2, DIRC3, DIS3, DIS3L, DIS3L-AS1, DIS3L2, DISC1, DISP1, DISP2, DISP3, DIXDC1,
DKC1, DKFZP434A062, DKK1, DKK2, DKK2-AS2, DKK3, DKKL1, DLAT, DLC1, DLD, DLEC1, DLEU2, DLG1, DLG1-AS1, DLG2, DLG3, DLG4, DLG5, DLGAP1, DLGAP1-AS3, DLGAP1-AS6, DLGAP2, DLGAP3, DLGAP4, DLGAP4-AS1,
DLGAP5, DLK2, DLL1, DLL3, DLL4, DLST, DLX1, DLX2, DLX2-DT, DLX3, DLX4, DLX6, DMAC2, DMAC2L, DMAP1, DMBT1L1, DMC1, DMD, DMGDH, DMKN, DMP1-AS1, DMPK, DMRT1, DMRT2, DMRTA1,
DMRTB1, DMRTC2, DMTF1, DMTF1-AS1, DMTN, DMWD, DMXL1, DMXL2, DNA2, DNAAF1, DNAAF10, DNAAF11, DNAAF19, DNAAF3, DNAAF4, DNAAF4-CCPG1, DNAAF5, DNAAF6, DNAAF8, DNAAF9, DNAH1, DNAH11, DNAH12, DNAH14, DNAH17

Factor: RXRA (retinoid X receptor alpha)
